Signature: Lymphoma_Knoops07_201genes
Species: Homo sapiens
Database: GeneSigDB
Description: Table S1. The 201 transcripts that are differentially expressed between pre- and postradiotherapy samples are ranked according to their SAM score
Tissue: Lymphoma
Study organism: Human
Platform: Custom cDNA Array
Source paper: PMID 17483295, TableS11

Genes (122):
LILRB2, CXCL10, CTSZ, PHLDA3, CDKN2C, STAT1, GADD45A, CDKN1A, IL18, CTSC, TK1, CD33, HAAO, SPAG5, C1QA, FYB1, LOXL2, UBE2C, PLA2G7, SPC25, BMP2KL, ARHGEF3, MS4A6E, LILRB4, CCNG1,
MCM7, LILRB3, APOBEC3C, CIT, STARD4, BIRC5, EPB41L3, MYBL2, PTP4A1, JAK2, KIF2C, TNFRSF10B, APOC1, BBC3, FUCA1, NR1H3, TNFSF4, PLAU, CDC50A, IER5, TYROBP, SESN1, DDB2, CDCA3, GBP5,
KIF20A, CAPG, ISG20, LGMN, MYC, LIPA, TNFSF13B, LAIR1, SDC3, CDC20, APOE, MELK, CXCL9, TRIM22, GLUL, TIGAR, RAD51, TNFSF8, ADAMDEC1, SIGLEC8, GPNMB, KIF22, ANKRD22, AURKB, GBP1,
PHGDH, MCM4, UBE2S, TP53I3, MS4A6A, CCNB1, DHCR24, TLR4, LST1, CHI3L1, FAS, HMOX1, CD68, FDXR, CTSD, CENPA, CXCL11, C1QB, RAB20, PHPT1, SLAMF8, SIGLEC9, MDM2, RPS27L, IGSF6,
CCL18, PLK1, FCGR1A, EDA2R, FCER1G, CCNA2, PSAP, RRM2, BAX, GDF15, PMAIP1, ARHGEF11, MGAT1, UBD, KIFC1, TFEC, SLC40A1, TCN2, TNFSF10, CREG1, FTL, ENPP2
